# round spermatid

Organism: Mus musculus
Source: Alliance of Genome Resources curated wild-type expression
Aspect: anatomical structure

Genes expressed here (10):
- Cadm1 (cell adhesion molecule 1): (TS28, immunohistochemistry) PMID:16382161
- Smad4 (SMAD family member 4): (TS28, immunohistochemistry) PMID:27265621
- H1f6 (H1.6 linker histone, cluster member): (TS28, immunohistochemistry) PMID:21451147
- Spo11 (SPO11 initiator of meiotic double stranded breaks): (TS28, RNA in situ) PMID:10534402
- Spata6 (spermatogenesis associated 6): (TS28, RNA in situ) PMID:12771232
- Brd2 (bromodomain containing 2): (TS28, RNA in situ) PMID:9811568
- Msi2 (musashi RNA-binding protein 2): (TS28, RT-PCR) PMID:24671879; (TS28, immunohistochemistry) PMID:24671879
- Msi1 (musashi RNA-binding protein 1): (TS28, RT-PCR) PMID:24671879
- Odad3 (outer dynein arm docking complex subunit 3): (TS28, knock-in reporter) PMID:38920681
- Aurka (aurora kinase A): (TS28, RNA in situ) PMID:9205101

Identifier: EMAPA:38246
Parent terms: is a spermatid
